Organism: Homo sapiens
Source: miEAA, GO Annotations indirect mature

microRNAs (35):
hsa-let-7e-5p, hsa-miR-1296-5p, hsa-miR-130a-3p, hsa-miR-155-5p, hsa-miR-17-5p, hsa-miR-1910-5p, hsa-miR-196a-5p, hsa-miR-19b-3p, hsa-miR-204-3p, hsa-miR-20a-5p, hsa-miR-214-3p, hsa-miR-221-5p, hsa-miR-3179, hsa-miR-3192-5p, hsa-miR-3202, hsa-miR-320a-3p, hsa-miR-326, hsa-miR-330-5p, hsa-miR-4314, hsa-miR-432-5p, hsa-miR-4467, hsa-miR-4646-5p, hsa-miR-4747-5p, hsa-miR-486-3p, hsa-miR-503-5p,
hsa-miR-5196-5p, hsa-miR-619-5p, hsa-miR-6506-5p, hsa-miR-6770-3p, hsa-miR-6805-5p, hsa-miR-6820-5p, hsa-miR-6838-3p, hsa-miR-760, hsa-miR-8073, hsa-miR-941

microRNA set: serine-type carboxypeptidase activity (GO:0004185)
